Disease: infant-type hemispheric glioma
Species: Homo sapiens
Database: Rat Genome Database disease ontology annotations
Description: A malignant astrocytoma that is characterized by receptor tyrosine kinase fusions in the NTRK family, ROS1, ALK, or MET genes, that arises in the cerebral hemisphere and occurs in early childhood.
Identifier: DOID:0081278
Parent terms: is a malignant astrocytoma
Evidence codes: IAGP association of genotype and phenotype

Genes annotated directly (1):
- BRCA1 (BRCA1 DNA repair associated): IAGP from ClinVar PMID:19543972
